Organism: Homo sapiens
Source: miEAA, miRWalk GO mature

microRNAs (14):
hsa-let-7b-5p, hsa-miR-124-3p, hsa-miR-296-3p, hsa-miR-10a-5p, hsa-miR-133b, hsa-miR-744-5p, hsa-miR-200a-3p, hsa-miR-375-3p, hsa-miR-181b-5p, hsa-miR-16-5p, hsa-miR-26b-5p, hsa-miR-335-5p, hsa-miR-424-5p, hsa-miR-630

microRNA set: GO0072091 regulation of stem cell proliferation
